Organism: Mus musculus
Source: CellMarker 2.0
Tissue: Intestinal crypt
Condition: normal

Marker genes (12):
- Aldob (aldolase B, fructose-bisphosphate): single-cell sequencing (PMID 26287467)
- Chgb (chromogranin B): single-cell sequencing (PMID 26287467)
- Fabp1 (fatty acid binding protein 1, liver): single-cell sequencing (PMID 26287467)
- Fth1 (ferritin heavy polypeptide 1): single-cell sequencing (PMID 26287467)
- Gsta1 (glutathione S-transferase, alpha 1 (Ya)): single-cell sequencing (PMID 26287467)
- Gstm1 (glutathione S-transferase, mu 1): single-cell sequencing (PMID 26287467)
- Gstm3 (glutathione S-transferase, mu 3): single-cell sequencing (PMID 26287467)
- Mt1 (metallothionein 1): single-cell sequencing (PMID 26287467)
- Mt2 (metallothionein 2): single-cell sequencing (PMID 26287467)
- Reg3b (regenerating islet-derived 3 beta): single-cell sequencing (PMID 26287467)
- Reg4 (regenerating islet-derived family, member 4): single-cell sequencing (PMID 26287467)
- Sis (sucrase isomaltase): single-cell sequencing (PMID 26287467)

Cell type: Late enterocyte precursor cell, Intestinal crypt
Papers: Single-cell messenger RNA sequencing reveals rare intestinal cell types. Nature 2015 (PMID 26287467)
